# AZD1332

Organism: Homo sapiens
Source: Probes & Drugs

Targets (6):
- KCNH2 (potassium voltage-gated channel subfamily H member 2): biochemical pActivity 5.28
- YES1 (YES proto-oncogene 1, Src family tyrosine kinase): biochemical pActivity 7.96
- NTRK1 (neurotrophic receptor tyrosine kinase 1): inhibitor; biochemical pActivity 8.7; cellular pActivity 8.52
- NTRK3 (neurotrophic receptor tyrosine kinase 3): cellular pActivity 8.14
- AURKA (aurora kinase A): biochemical pActivity 5.72
- NTRK2 (neurotrophic receptor tyrosine kinase 2): inhibitor; biochemical pActivity 8.1; cellular pActivity 8.17
